# PMC9314400-41467 2022 31950 MOESM17 ESM.xlsx-C4EC non-DM DEGs-Unnamed 0 DMPK

Organism: Homo sapiens
Source: Enrichr library Rummagene kinases
Set type: gene sets mined from supplementary tables of open-access papers
Resource: https://rummagene.com/

Genes (666):
ABCA6, ABCA8, ACAN, ACTA2, ACTB, ACTC1, ADAMTS1, ADAMTS6, ADGRA2, ADGRF5, ADH1A, ADH1B, ADH1C, ADM, AFDN, AHNAK, AIF1L, AIMP1, AKAP13, ALDH2, ALKAL2, ALKBH5, ANAPC5, ANGPT1, ANO1,
ANXA5, APEX1, APLP2, APOC1, APOE, AR, ARHGAP28, ARHGEF10, ARHGEF2, ARID5B, ARPC1B, ARRDC3, ASPN, ATF3, ATP2B1, ATXN2, B2M, BABAM1, BBX, BCAM, BCL2, BCL6, BEX3, BGN, BHLHE41,
BMPER, BRD2, BRI3, BRWD1, BTBD2, BTG2, C1QTNF1, CAB39L, CALD1, CALM2, CAMK2N1, CAMTA1, CAPZB, CAT, CAV1, CAV2, CBX1, CCDC3, CCL2, CCN1, CCN2, CCN5, CCND1, CCND2, CCND3,
CCNG2, CCNL1, CD151, CD248, CD44, CD46, CD63, CD74, CD79B, CD81, CD9, CDC50A, CDH11, CEBPB, CEBPD, CEP126, CEP170, CFD, CFH, CHID1, CHRAC1, CHST7, CILP, CITED2, CLIC4,
CLSTN2, CLTA, CLU, CMKLR1, CNN1, CNN3, CNOT12, COL14A1, COL15A1, COL18A1, COL1A1, COL1A2, COL3A1, COL5A3, COL6A1, COL6A3, COMP, COX6A1, COXFA4L2, CPE, CPM, CPNE3, CPXM2, CRABP2, CREB3L2,
CRELD1, CRIP1, CRIP2, CRIPT, CRYAB, CSAD, CSDC2, CSGALNACT1, CSRNP1, CSRP1, CSRP2, CTHRC1, CXCL14, CYBRD1, CYGB, CYP1B1, CYP20A1, CYTIP, DAB2, DDIT3, DDX17, DDX50, DEFB1, DENND2B, DEPP1,
DES, DIXDC1, DKK3, DLX5, DNAJB1, DNAJB14, DNAJB4, DPT, DSEL, DST, DSTN, DUSP1, ECH1, ECHDC2, ECM1, ECRG4, EDIL3, EEA1, EEF1B2, EEF1D, EFHD1, EGR1, EGR2, EIF1B, EIF4A2,
ELANE, ELF1, ELN, EMP1, EMP2, EMP3, ENDOD1, ENDOG, ENO1, ENPP1, ENTPD1, EPB41L2, EPHA3, ESR1, F3, FAHD2A, FAHD2B, FAM133A, FAM133B, FAM13A, FAM229B, FAU, FBLN2, FBLN5, FBXL3,
FBXO32, FDFT1, FGF10, FGL2, FHL5, FILIP1, FILIP1L, FKBP5, FLCN, FLNA, FMOD, FNBP4, FOSB, FOXC1, FRMD3, FRY, FRZB, FTL, FZD7, GADD45A, GADD45B, GADD45G, GAS1, GAS7, GATD3,
GBP1, GBP2, GBP3, GCC2, GJA1, GKAP1, GLIPR1, GLIS2, GLT8D2, GLUL, GNAL, GOLGA2, GOLGA4, GOLGA7, GPATCH2L, GPNMB, GPRC5C, GSTM1, GSTM5, GUCY1A2, GULP1, H2AZ1, H4C1, H4C11, H4C12,
H4C13, H4C14, H4C15, H4C16, H4C2, H4C3, H4C4, H4C5, H4C6, H4C8, H4C9, HACD4, HBP1, HECTD1, HES1, HEXIM1, HGF, HIGD1A, HIKESHI, HLA-DRB1, HLA-DRB3, HLA-DRB4, HLA-DRB5, HMGN2, HMGN3,
HNRNPH1, HNRNPK, HOOK1, HS3ST1, HSD11B1, HSPB1, HSPB6, HSPB7, HSPB8, HTRA1, ID2, ID4, IER2, IER5L, IGF1, IGF2, IGFBP2, IGFBP5, IGFBP7, IGSF21, IGSF8, IL1R1, ILK, INTS6, IRF1,
IRS2, ITGBL1, ITM2B, JAG1, JAK2, JMJD1C, JOSD2, JUND, KANK2, KANSL1, KCNA5, KCNAB1, KCNMA1, KCTD12, KCTD9, KERA, KLF9, KLHL23, LARP1, LDOC1, LEPR, LGALS1, LGALS3, LHFPL6, LIFR,
LOXL1, LRP1, LRRC17, LSM7, LTBP1, LTBP2, LTBP4, LTN1, LUC7L, MAFB, MAFF, MAGED2, MAOB, MAP1B, MAP3K2, MARCKSL1, MCL1, MDK, MEDAG, METTL5, METTL9, MFAP5, MFGE8, MGLL, MGST1,
MICAL1, MLEC, MLLT6, MMP2, MOB2, MRPL12, MRPL9, MSRB3, MSX1, MT1X, MT2A, MYH11, MYH9, MYL6, MYL9, MYLK, MYOC, MYOF, N4BP2L2, NACA, NAP1L1, NAV3, NBEAL1, NBR1, NDC80,
NDRG2, NDUFA10, NDUFA3, NDUFAF3, NDUFC1, NET1, NEXN, NFIL3, NFIX, NFKBIA, NFYB, NHSL2, NISCH, NKTR, NME4, NOP53, NOVA1, NOX4, NPNT, NPTN, NR1D1, NR2F2, NR4A1, NUDT4, OLFML2B,
OSR1, OSTN, PABPC1, PABPC3, PAIP2, PALLD, PBXIP1, PCBP2, PCM1, PCOLCE2, PCP4, PCSK7, PDGFRB, PDK4, PDLIM3, PDLIM4, PDZRN4, PERP, PFDN5, PGAM2, PGF, PGM5, PHF20, PHLDA3, PI16,
PIGP, PKDCC, PLA2G2A, PLN, PLPP1, PLPP3, PLXDC2, PLXND1, PNPLA2, PNRC1, POGZ, POSTN, PPDPF, PPL, PPM1A, PPM1L, PPP1CB, PPP1R12A, PPP1R12B, PPP1R14A, PPP1R15A, PPP4R3A, PRKAA1, PRKAR1A, PRKAR2B,
PROCR, PRRX2, PSAP, PSMB9, PSMD12, PTEN, PTGDS, PTGIR, PTGR1, PTN, PTPRG, PYCARD, RAB11FIP2, RAB1A, RAB5B, RACK1, RAMP1, RARRES1, RARRES2, RASD1, RASL12, RBM25, RBM3, RBP1, RERGL,
RFC1, RGCC, RGS5, RGS7BP, RHOB, RHOBTB3, RNF167, RNF24, ROBO3, ROCK1, RRBP1, RSL1D1, S100A10, S100A11, S100A13, S100A4, S100A6, SAP30BP, SAT1, SAV1, SBNO1, SCAF11, SCARA3, SCARA5, SCCPDH,
SCUBE2, SDF2, SELENBP1, SELENOP, SELENOW, SERINC3, SERPINE1, SERPINE2, SERPINF1, SERPING1, SESN3, SESTD1, SETX, SFRP1, SH3BGR, SH3BGRL, SH3BGRL3, SH3PXD2B, SHC2, SHOX2, SHROOM3, SIRAL2, SIX1, SKP1, SLC12A2,
SLC19A2, SLC25A3, SLC25A4, SLC2A14, SLC2A3, SLC38A1, SLC3A2, SLC44A2, SLC7A2, SLIT3, SLITRK4, SLMAP, SLPI, SMARCA1, SMARCD3, SMCHD1, SMOC1, SMTN, SNCG, SNRPC, SOCS3, SORBS2, SORT1, SOX4, SPARC,
SPARCL1, SPEN, SPOCK3, SPON2, SPRY1, SPTBN1, SRD5A2, SRP9, SRPX, SRRM2, SRSF7, SSR3, STEAP4, SULF1, SUMO3, SUSD5, SYNE1, SYNE2, SYNE3, SYNM, SYT1, TAF1C, TAGLN, TAGLN2, TAPBPL,
TBX2, TCEAL7, TECR, TERF2IP, TFPI, TGM2, THBS4, THY1, TIMP1, TIMP2, TIPARP, TLCD2, TLN1, TM4SF1, TMEM100, TMEM109, TMEM176A, TMEM176B, TMEM181, TMEM183A, TMEM183BP, TMEM263, TMEM37, TMEM43, TMEM54,
TMSB10, TMSB4X, TNRC6A, TNXA, TNXB, TOB2, TOMM7, TOP1, TOR1AIP1, TOX2, TPBG, TPD52L1, TPM1, TPM2, TPM4, TPPP3, TPT1, TPT1P8, TRAPPC1, TRIB1, TRIOBP, TSC22D1, TSC22D3, TSHZ2, TSPAN3,
TSPAN8, TUBA1A, TUBA1B, TUBB, TUBB6, TUT4, TXNIP, TYMP, UAP1, UBA52, UBALD2, UBC, UBE2B, UBE3A, VAMP2, VAPA, VASN, VCAN, VCL, VEZT, VMP1, VWF, WEE1, WFDC1, WFDC2,
WSB1, WTIP, YBX3, YPEL3, YWHAH, YWHAQ, ZBTB16, ZBTB7A, ZC3H6, ZEB2, ZFAND5, ZFHX4, ZFP36, ZFP36L2, ZNF503, ZNF638

Study: PMC9314400
